Organism: Homo sapiens
Source: Harmonizome dataset HPO Gene-Disease Associations
Set type: phenotype
Association: gene-phenotype associations by mapping disease genes to disease phenotypes
Measurement: association by data aggregation

Genes (304):
AARS2, ABCC6, ABCC9, ACAD8, ACAD9, ACADS, ACADVL, ACTA1, ACTC1, ACTN2, ADCY5, AGK, AGL, AGPAT2, AHCY, AIP, ALG1, ALMS1, ANKRD11, ANKS6, ARSB, ATP5F1E, ATPAF2, BAG3, BAZ1B,
BCS1L, BOLA3, BRAF, BRCA2, BRIP1, BSCL2, C4A, CALR3, CAV1, CAV3, CDKN1C, CHKB, CISD2, CLIP2, COA5, COG7, COL7A1, COQ2, COX10, COX14, COX20, COX6B1, COX7B, CPT1A, CPT2,
CRYAB, CSRP3, D2HGDH, DCAF8, DES, DLD, DMD, DNAJC19, DOLK, DPM3, DSC2, DSG2, DSP, ELAC2, ELN, EPG5, ERBB3, ERCC4, EYA4, FAH, FANCA, FANCB, FANCC, FANCD2, FANCE,
FANCF, FANCG, FANCI, FANCL, FANCM, FASTKD2, FBXL4, FGF23, FHL1, FHL2, FIG4, FKRP, FKTN, FOS, FOXRED1, FTO, FXN, GABRD, GATA4, GATAD1, GBA1, GBE1, GJA5, GLA, GLB1,
GMPPB, GNAS, GNPTAB, GNS, GPC3, GPC4, GSN, GTF2I, GTF2IRD1, GYS1, H19, HADH, HADHA, HADHB, HAMP, HBB, HCCS, HFE, HGSNAT, HJV, HLA-B, HPS1, HRAS, HSD17B10, IDH2,
IDUA, IL10, IL12B, IL12RB2, IL23R, JUP, KCNAB2, KCNJ8, KCNQ1OT1, KLF1, KRAS, LAMA4, LAMP2, LDB3, LIAS, LIMK1, LMNA, MAP2K1, MAP2K2, MEFV, MGME1, MLX, MLYCD, MMUT, MRPL3,
MRPL44, MRPS22, MT-CO1, MT-CO2, MT-CO3, MT-ND1, MT-ND4, MT-ND5, MT-ND6, MT-TE, MT-TF, MT-TH, MT-TK, MT-TL1, MT-TQ, MT-TS1, MT-TS2, MT-TW, MTO1, MYBPC3, MYH6, MYH7, MYL2, MYL3, MYLK2,
MYOT, MYOZ2, MYPN, NAGA, NAGLU, NDUFA1, NDUFA11, NDUFAF1, NDUFAF2, NDUFAF3, NDUFAF4, NDUFAF5, NDUFB3, NDUFB9, NDUFS1, NDUFS2, NDUFS3, NDUFS4, NDUFS6, NDUFV1, NDUFV2, NEU1, NEXN, NF1, NOD2,
NRAS, NSD1, NUBPL, PALB2, PCCA, PCCB, PDGFRA, PET100, PEX1, PEX10, PEX11B, PEX12, PEX13, PEX14, PEX16, PEX19, PEX2, PEX26, PEX3, PEX5, PEX6, PEX7, PGM1, PHYH, PIGT,
PKP2, PLN, PMM2, PNPLA2, POLG, POMT1, PRDM16, PRKAG2, PRPS1, PSEN1, PSEN2, PTPN11, RAB3GAP2, RAD51C, RAF1, RBCK1, RBM20, RFC2, RIT1, RMND1, RMRP, RYR2, SBDS, SCARB2, SCN5A,
SCO2, SDHA, SDHAF1, SELENON, SGCA, SGCB, SGCD, SGSH, SHOC2, SKI, SLC19A2, SLC22A5, SLC25A20, SLC25A3, SLC25A4, SLC2A10, SLX4, SNAP29, SOS1, SPEG, SSTR5, STAT4, SYNE2, TACO1, TAFAZZIN,
TBL2, TCAP, TGFB1, TGFB3, TLR4, TMEM126A, TMEM43, TMEM70, TMPO, TNFRSF1A, TNNC1, TNNI3, TNNT2, TPI1, TPM1, TPM3, TRIM37, TSFM, TTN, TTPA, TTR, TWNK, TXNRD2, UBR1, VCL,
VPS13A, WFS1, XK, YARS2

Gene list: abnormality of the myocardium
Link: http://compbio.charite.de/hpoweb/showterm?id=HP:0001637
